# absent organized vascular network

Organism: Mus musculus
Source: Mouse Genome Informatics, Mammalian Phenotype annotations of single-gene genotypes

formation of vasculature, but failure to differentiate into stereotypic organized pattern

Genes whose perturbation gives this phenotype (8):
- Crebbp (CREB binding protein): Crebbp<Gt(U-San)112Imeg>/Crebbp<Gt(U-San)112Imeg> PMID:10216070
- Creld1 (cysteine-rich with EGF-like domains 1): Creld1<tm1.1Chlm>/Creld1<tm1.1Chlm> PMID:25328912
- Foxo1 (forkhead box O1): Foxo1<tm1Tf>/Foxo1<tm1Tf> PMID:15184386
- Kdr (kinase insert domain protein receptor): Kdr<tm1Jrt>/Kdr<tm1Jrt> PMID:7596435; Kdr<tm1Jrt>/Kdr<tm1Jrt> PMID:15601855; Kdr<tm1.1Msh>/Kdr<tm1.1Msh> PMID:15644447; 2 more
- Paxip1 (PAX interacting (with transcription-activation domain) protein 1): Paxip1<L5Jcs36>/Paxip1<L5Jcs36> PMID:18710940
- Piezo1 (piezo-type mechanosensitive ion channel component 1): Piezo1<Gt(RST343)Byg>/Piezo1<Gt(RST343)Byg> PMID:24958852
- Ptprb (protein tyrosine phosphatase receptor type B): Ptprb<tm1Dgen>/Ptprb<tm1Dgen> PMID:16514057
- Ttn (titin): Ttn<shru>/Ttn<shru> PMID:15136139

Identifier: MP:0000263
Synonyms: absence of organized vascular network
Parent terms: is a abnormal vasculogenesis
